atp2b1
Homo sapiens, Harmonizome dataset GeneRIF Biological Term Annotations

ATPase, Ca++ transporting, plasma membrane 1. The protein encoded by this gene belongs to the family of P-type primary ion transport ATPases characterized by the formation of an aspartyl phosphate intermediate during the reaction cycle. These enzymes remove bivalent calcium ions from eukaryotic cells against very large concentration gradients and play a critical role in intracellular calcium homeostasis. The mammalian plasma membrane calcium ATPase isoforms are encoded by at least four separate genes and the diversity of these enzymes is further increased by alternative splicing of transcripts. The expression of different isoforms and splice variants is regulated in a developmental, tissue- and cell type-specific manner, suggesting that these pumps are functionally adapted to the physiological needs of particular cells and tissues. This gene encodes the plasma membrane calcium ATPase isoform 1. Alternatively spliced transcript variants encoding different isoforms have been identified. [provided by RefSeq, Jul 2008] (NCBI Entrez Gene Database, 490)

Set type: biological term
Association: gene-biological term associations from literature-supported statements describing functions of genes
Measurement: association by literature curation

Genes (4):
ARSG, ATP2B1, CSK, CSMD1
